# WNT4

Organism: Homo sapiens
Source: Enrichr library BioPlex 2017
Set type: proteins that physically interact with the named protein or belong to its complex
Resource: http://bioplex.hms.harvard.edu/

Genes (13):
BORA, COL6A1, FSTL1, HSPA5, ITPA, MTCH2, N4BP2L2, PASK, TOMM40, WLS, WNT5A, WNT7B, ZNG1C
